GO term: protein tetramerization
Species: Xenopus laevis
Database: Gene Ontology annotations
Description: The formation of a protein tetramer, a macromolecular structure consisting of four noncovalently associated identical or nonidentical subunits.
Identifier: GO:0051262
Synonyms: protein tetramer assembly; protein tetramer biosynthesis; protein tetramer biosynthetic process; protein tetramer formation
Parent terms: is a protein complex oligomerization
Child terms with annotated genes: protein homotetramerization (13); protein heterotetramerization (7)
Aspect: biological process
Evidence codes: IEA electronic annotation

Genes annotated directly: acts upstream of or within, IEA (12):
stk3.S, stk4.L, stk4.S, tp53.L, tp63.L, tp63.S, tp73.L, tp73.S, trpm3.L, trpm3.S, trpm6.L, trpm7.S

Further genes annotated to more specific terms (20):
crtc2.S, vasp.L, nudt21.L, usp16.L, farsa.L, krt78.6.L, crtc3.S, crtc3.L, ssbp1.S, evl.S, crtc1.L, evl.L, krt78.8.L, samhd1.L, cpsf6.S, tdo2.L, grin2a.L, crtc1.S, ssbp1.L, farsa.S
